Organism: Homo sapiens
Source: TransmiR v3, ChIP-seq

Level 1: binding at a predicted promoter (2):
hsa-mir-12136 hsa-mir-4477a

Transcription factor: ATM (ATM serine/threonine kinase)
